positive regulation of synaptic assembly at neuromuscular junction
Rattus norvegicus, Gene Ontology annotations

Any process that activates or increases the frequency, rate or extent of synaptic assembly at neuromuscular junction.

Identifier: GO:0045887
Synonyms: up regulation of synaptic growth at neuromuscular junction; up-regulation of synaptic growth at neuromuscular junction; upregulation of synaptic growth at neuromuscular junction
Parent terms: is a regulation of synaptic assembly at neuromuscular junction; is a positive regulation of developmental growth; is a positive regulation of synapse assembly; is a positive regulation of neuromuscular junction development
Regulates: positively regulates synaptic assembly at neuromuscular junction
Aspect: biological process
Evidence codes: IMP mutant phenotype; ISO sequence orthology; ISS sequence or structural similarity

Genes annotated directly (3):
- Gsk3b (glycogen synthase kinase 3 beta): involved in, IMP PMID:25764078
- Musk (muscle associated receptor tyrosine kinase): involved in, IMP PMID:14749715
- Agrn (agrin): involved in, ISS; ISO
